# lacunocanalicular system

Organism: Danio rerio
Source: ZFIN single-gene phenotypes, by affected structure or process
Aspect: zebrafish anatomy

A system of osteocytes connected through canals within the vertebra.  Osteocytes extend processes through canals within ossified bone.  The lacunocanalicular system is poorly developed in zebrafish with most  osteocytes having one or two cytoplasmic processes.

Genes whose perturbation gives this phenotype (1):
- col1a1a (collagen, type I, alpha 1a): (decreased volume) col1a1a<dc124/+> (AB) ZDB-PUB-180418-64

Further genes annotated to more specific terms (1):
wrn

Identifier: ZFA:0005734
Parent terms: is a anatomical entity; is a anatomical system; part of vertebra; part of bone tissue
Child terms with annotated genes: osteocyte (2)
